Phenotype: myeloid cell
Species: Danio rerio
Database: ZFIN single-gene phenotypes, by affected structure or process
Description: A cell of the monocyte, granulocyte, mast cell, megakaryocyte, or erythroid lineage.
Identifier: ZFA:0009324
Synonyms: myeloid cells
Parent terms: is a anatomical entity; is a hematopoietic cell
Child terms with annotated genes: thrombocyte (54); erythroid lineage cell (71); myeloid leukocyte (153)
Aspect: zebrafish anatomy

Genes whose perturbation gives this phenotype (37):
- dnmt3bb.1 (DNA methyltransferase 3 beta, tandem duplicate b.1): (decreased amount) dnmt3bb.1<y258/y258> ZDB-PUB-160128-4
- cbl (Cbl proto-oncogene): (cell population proliferation increased occurrence) cbl<rj32/rj32> (TU) ZDB-PUB-150625-8
- cobll1b (cordon-bleu WH2 repeat protein like 1b): (decreased amount) AB + MO1-cobll1b ZDB-PUB-170227-10
- cisha (cytokine inducible SH2 containing protein a): (increased amount) WT + MO2-cisha ZDB-PUB-140520-13; (increased distribution) WT + MO2-cisha ZDB-PUB-140520-13
- irf8 (interferon regulatory factor 8): (cell population proliferation increased occurrence) irf8<cq47/cq47> (AB) ZDB-PUB-170621-8; (cell death increased process quality) irf8<st95/st95>; zf149Tg ZDB-PUB-150124-3
- zrsr2 (zinc finger (CCCH type), RNA-binding motif and serine/arginine rich 2): (decreased distribution) zrsr2<hg129/hg129> (NHGRI-1) ZDB-PUB-220924-21
- etv6 (ETS variant transcription factor 6): (decreased amount) WT + MO1-etv6 ZDB-PUB-141005-5; (increased amount) WT + MO1-etv6 ZDB-PUB-141005-5; (increased amount) WT + MO2-etv6 ZDB-PUB-141005-5; 1 more
- zbtb11 (zinc finger and BTB domain containing 11): (decreased amount) zbtb11<gl11/gl11> ZDB-PUB-170407-2
- ddx18 (DEAD-box helicase 18): (decreased amount) ddx18<hi1727Tg/hi1727Tg> ZDB-PUB-110613-24; (decreased amount) WT + MO1-ddx18 ZDB-PUB-110613-24
- kdm6bb (lysine demethylase 6B b): (apoptotic process increased occurrence) rj1Tg + MO5-kdm6bb ZDB-PUB-180130-15
- spi1b (Spi-1 proto-oncogene b): (decreased amount) spi1b<hkz4/hkz4> ZDB-PUB-161215-22; (decreased amount) spi1b<hkz24/hkz24> ZDB-PUB-161215-22; (absent) WT + MO1-spi1b ZDB-PUB-100504-8; 2 more
- npm1a (nucleophosmin 1a): (decreased amount) AB + MO3-npm1a ZDB-PUB-100309-12
- linc-tr: (decreased amount) WT + MO2-linc-tr ZDB-PUB-140410-20
- fbxo5 (F-box protein 5): (decreased amount) fbxo5<hi2648Tg/hi2648Tg> ZDB-PUB-090828-20
- tmem88a (transmembrane protein 88 a): (decreased amount) y1Tg + MO1-tmem88a ZDB-PUB-121019-43; (decreased amount) y1Tg + MO2-tmem88a ZDB-PUB-121019-43
- rps14 (ribosomal protein S14): (decreased amount) rps14<zf3737/+> ZDB-PUB-210826-4
- sf3b1 (splicing factor 3b, subunit 1): (decreased amount) sf3b1<hi3394aTg/hi3394aTg> ZDB-PUB-160605-2; (decreased amount) sf3b1<hi3394aTg/hi3394aTg>; nz50Tg ZDB-PUB-160605-2
- npm1b (nucleophosmin 1b): (decreased amount) AB + MO1-npm1b ZDB-PUB-100309-12
- stag1a (STAG1 cohesin complex component a): (increased amount) stag1a<nz204/+> (WIK) ZDB-PUB-201229-41; (increased amount) stag1a<nz204/nz204> (WIK) ZDB-PUB-201229-41
- gata1a (GATA binding protein 1a): (increased amount) WT + MO1-gata1a ZDB-PUB-070513-11
- tet2 (tet methylcytosine dioxygenase 2): (decreased distribution) tet2<hsi12/hsi12> ZDB-PUB-211001-3; (decreased amount) tet2<hsi12/hsi12> ZDB-PUB-211001-3
- smarca5 (SNF2 related chromatin remodeling ATPase 5): (decreased distribution) smarca5<zko1049a/zko1049a> ZDB-PUB-200807-11
- npas4l (neuronal PAS domain protein 4 like): (absent) npas4l<s5/s5> ZDB-PUB-111205-10; (decreased amount) npas4l<sm0/sm0> ZDB-PUB-111205-10; (absent) npas4l<sm0/sm0> ZDB-PUB-111205-10
- dnmt1 (DNA methyltransferase 1): (decreased amount) AB + MO4-dnmt1 ZDB-PUB-150529-9; (decreased distribution) dnmt1<rj794/rj794> (TU) ZDB-PUB-150418-1
- bcas2 (BCAS2 pre-mRNA processing factor): (decreased distribution) bcas2<hzu11/hzu11> (AB) ZDB-PUB-181130-2
- drll.3 (draculin-like, tandem duplicate 3): (decreased amount) AB + MO1-drll.3 ZDB-PUB-140724-10
- csf3r (colony stimulating factor 3 receptor): (aggregated) WT + MO1-csf3r ZDB-PUB-090116-21; (decreased amount) WT + MO1-csf3r ZDB-PUB-090116-21; (cell migration decreased process quality) csf3r<mdu5/mdu5> ZDB-PUB-181127-16
- dnaaf19 (dynein axonemal assembly factor 19): (cell population proliferation decreased occurrence) dnaaf19<tn222a/tn222a>; w200Tg ZDB-PUB-210525-14; (absent) dnaaf19<tn222a/tn222a>; gl21Tg ZDB-PUB-210525-14; (cell population proliferation decreased occurrence) dnaaf19<tn222a/tn222a>; uwm1Tg ZDB-PUB-210525-14
- parn (poly(A)-specific ribonuclease (deadenylation nuclease)): (decreased amount) AB + MO2-parn ZDB-PUB-150906-2; (decreased amount) AB + MO1-parn ZDB-PUB-150906-2
- cftr (CF transmembrane conductance regulator): (decreased amount) cftr<scu102/+> ZDB-PUB-180223-25; (decreased amount) AB + MO2-cftr ZDB-PUB-180223-25
- trim2a (tripartite motif containing 2a): (decreased amount) y1Tg + MO1-trim2a ZDB-PUB-121019-43; (decreased amount) y1Tg + MO2-trim2a ZDB-PUB-121019-43
- bloc1s2 (biogenesis of lysosomal organelles complex 1 subunit 2): (decreased amount) bloc1s2<ioz8/ioz8> ZDB-PUB-161011-12
- tal1 (T-cell acute lymphocytic leukemia 1): (absent) WT + MO4-tal1 ZDB-PUB-070513-11
- ism1 (isthmin 1): (decreased amount) i114Tg + MO3-ism1 ZDB-PUB-180515-11
- nelfb (negative elongation factor complex member B): (decreased amount) nelfb<zf3621/zf3621> (AB) ZDB-PUB-220413-14
- stn1 (STN1 subunit of CST complex): (increased amount) AB + MO2-stn1 ZDB-PUB-160721-4
- spi2 (Spi-2 proto-oncogene): (decreased amount) spi2<hkz58/hkz58> ZDB-PUB-221001-3

Further genes annotated to more specific terms (233):
rps19, ufm1, mpl, kdsr, ccnb1, racgap1, spint1a, rcor1, hif1al, kalrnb, itga2b, unm_t31216, unm_t31312, camk4, plcg1, wdr1, dre-mir-731, hdac9b, dcbld2, cdk9, sbds, elmo1, stag2b, mfap4.2, irf2bp2b,
unm_t31303, rpl18, unm_t30906, naca, apoc2, nelfe, kat5a, unm_t30982, prpf8, pi4kaa, brd4, lrrc32, wnt5b, adamts13, numbl, esama, emilin1a, ltv1, meis1b, unm_t31049, unm_t31141, ptpn6, dre-mir-462, max, unm_t31138,
il34, atf3, duox, ncor2, mecp2, unm_t30815, med12, unm_t31392, smox, unm_t31387, heatr1, gfi1b, rnf4, kif1b, gbp4, xbp1, unm_t31504, slc25a37, brd2a, unm_t31047, furina, bdh2, kdm1a, mre11a, myb,
bambia, mir142a, unm_t31102, alas1, bmp7a, sox32, unm_t31105, socs1a, kat8, runx1, numb, fam76b, cebp1, epoa, csrnp1a, cfap251, pttg1ipb, ak2, lpla, psmd13, wnt8a, brd3a, nucleolin, unm_t31352, unm_t31390,
f8, unm_t31423, kalrna, fgf21, rac2, unm_t31139, gpr34l, unm_t31301, unm_t31505, sox17, usb1, unm_t31214, brd2b, trim33, unm_t30800, ptprja, tfec, rag1, unm_t30851, osm, gp1ba, brf1b, septin15, ddx41, unm_t30965,
unm_t31453, sufu, unm_t31310, smyd5, alas2, smoc2, arpc1b, prkdc, chrac1, mir146a, atg7, prst, unm_t31242, sparc, lpar2a, noc3l, vps45, nelfa, ufl1, atrx, unm_t31388, mecom, socs3b, unm_t31389, unm_t31311,
unm_t31503, csf1rb, itga4, unm_t31048, spag6, rigi, unm_t30848, unm_t31051, unm_t31213, cicb, unm_t30985, mylka, npsn, unm_t30907, ddx46, clasp2, drc9, zbtb17, unm_t31140, unm_t31046, asxl1, gfi1aa, uba1, saa, unm_t31104,
irf2bp2a, nr4a3, unm_t31421, pycard, cul4a, thpo, sec23b, pdia5, satb1b, acvr1l, mastl, nckap1l, birc5b, hvcn1, unm_t31215, pdcd2, unm_t30986, s1pr4, rpl11, mfn2, irf4a, hax1, waslb, unm_t31107, prkcaa,
mims2, rad21a, rgs18, tpd52, smad1, unm_t30983, ncor1, ackr5, pax9, smad5, akap10, wasla, mpx, srp54, rasa3, etv5a, tgfbr2b, smarcd2, unm_t31386, prkcbb, cebpa, unm_t31106, smad9, slc11a2, smarca1,
marchf2, pak4, nlrc3l, unm_t31422, unm_t31302, brf1a, ada2b, bmp2b
